Disease: platelet-type bleeding disorder 10
Species: Mus musculus
Database: Alliance of Genome Resources disease annotations
Description: A blood platelet disease characterized by autosomal recessive inheritance of variable bleeding tendency, thrombocytopenia, giant platelets, and prolonged bleeding times that has material basis in homozygous or compound heterozygous mutation in the CD36 antigen gene on chromosome 7q21.
Identifier: DOID:0111046
Synonyms: BDPLT10; CD36 Deficiency; platelet glycoprotein IV deficiency
Parent terms: is a autosomal recessive disease; is a blood platelet disease; is a Inherited Blood Coagulation Disease
Evidence codes: IEA electronic annotation; TAS traceable author statement

Associated genes (2):
- Cd36 (CD36 molecule): implicated via orthology, IEA based on CD36 (Hsa) | implicated, TAS (Cd36<tm1Mfe>) PMID:10383407
- Serpine1 (serine (or cysteine) peptidase inhibitor, clade E, member 1): marker via orthology, IEA based on SERPINE1 (Hsa)
